# URYVR(WBbt:0004906)

Organism: Caenorhabditis elegans
Source: WormEnrichr library Anatomic Associations WormBase 2018
Set type: genes associated with an anatomical structure

Genes (10):
- lgc-53 (Neur_chan_memb domain-containing protein)
- unc-103 (Cyclic nucleotide-binding domain-containing protein;Potassium voltage-gated channel unc-103)
- dkf-2 (Serine/threonine-protein kinase dkf-2)
- glr-1 (Glutamate receptor 1)
- tol-1 (TIR domain-containing protein)
- glr-5 (GLutamate Receptor family (AMPA))
- vab-3 (Paired box protein 6 homolog)
- pdfr-1 (Calcitonin receptor-like protein 1)
- eat-4 (Major facilitator superfamily (MFS) profile domain-containing protein;putative vesicular glutamate transporter eat-4)
- ser-1 (G-protein coupled receptors family 1 profile domain-containing protein)
